Disease: Primary biliary cirrhosis
Species: Homo sapiens
Database: DisGeNET, curated associations
UMLS: C0008312
Class: Disease or Syndrome

Associated genes (47):
- IL12A (interleukin 12A): score 0.64; CTD, ORPHANET; 1 papers
- SPIB (Spi-B transcription factor): score 0.62; CTD, ORPHANET; 1 papers
- ABCC2 (ATP binding cassette subfamily C member 2): score 0.52; CTD; 1 papers
- IL12RB1 (interleukin 12 receptor subunit beta 1): score 0.52; ORPHANET; 0 papers
- NOS2 (nitric oxide synthase 2): score 0.50; CTD; 1 papers
- MMEL1 (membrane metalloendopeptidase like 1): score 0.50; CTD, ORPHANET; 1 papers
- TNFSF15 (TNF superfamily member 15): score 0.48; ORPHANET; 1 papers
- STAT4 (signal transducer and activator of transcription 4): score 0.47; CTD; 1 papers
- NFKB1 (nuclear factor kappa B subunit 1): score 0.42; CTD; 1 papers
- POU2AF1 (POU class 2 homeobox associating factor 1): score 0.42; ORPHANET; 1 papers
- IRF5 (interferon regulatory factor 5): score 0.41; ORPHANET; 0 papers
- CLEC16A (C-type lectin domain containing 16A): score 0.41; CTD; 1 papers
- TNPO3 (transportin 3): score 0.41; ORPHANET; 0 papers
- IL7R (interleukin 7 receptor): score 0.40; CTD; 1 papers
- TNFRSF1A (TNF receptor superfamily member 1A): score 0.40; CTD; 1 papers
- TYK2 (tyrosine kinase 2): score 0.40; CTD; 1 papers
- DENND1B (DENN domain containing 1B): score 0.40; CTD; 1 papers
- ABCB4 (ATP binding cassette subfamily B member 4): score 0.39; CTD; 2 papers
- SLC4A2 (solute carrier family 4 member 2): score 0.39; CTD; 1 papers
- ALB (albumin): score 0.35; CTD; 1 papers
- CD80 (CD80 molecule): score 0.33; CTD; 1 papers
- CXCL10 (C-X-C motif chemokine ligand 10): score 0.33; CTD; 1 papers
- NFE2L2 (NFE2 like bZIP transcription factor 2): score 0.32; CTD; 1 papers
- TGFB1 (transforming growth factor beta 1): score 0.32; CTD; 1 papers
- CXCR5 (C-X-C motif chemokine receptor 5): score 0.31; CTD; 1 papers
- HIF1A (hypoxia inducible factor 1 subunit alpha): score 0.31; CTD; 1 papers
- IL12B (interleukin 12B): score 0.31; CTD; 1 papers
- LOX (lysyl oxidase): score 0.31; CTD; 1 papers
- LOXL2 (lysyl oxidase like 2): score 0.31; CTD; 1 papers
- CXCL9 (C-X-C motif chemokine ligand 9): score 0.31; CTD; 1 papers
- NOS3 (nitric oxide synthase 3): score 0.31; CTD; 1 papers
- KEAP1 (kelch like ECH associated protein 1): score 0.31; CTD; 1 papers
- SLC51A (solute carrier family 51 member A): score 0.31; CTD; 1 papers
- CD3D (CD3 delta subunit of T-cell receptor complex): score 0.30; CTD; 1 papers
- ENTPD2 (ectonucleoside triphosphate diphosphohydrolase 2): score 0.30; CTD; 1 papers
- CDH5 (cadherin 5): score 0.30; CTD; 1 papers
- MAPK14 (mitogen-activated protein kinase 14): score 0.30; CTD; 1 papers
- ICAM3 (intercellular adhesion molecule 3): score 0.30; CTD; 1 papers
- IGFBP1 (insulin like growth factor binding protein 1): score 0.30; CTD; 1 papers
- KRT7 (keratin 7): score 0.30; CTD; 1 papers
- RELA (RELA proto-oncogene, NF-kB subunit): score 0.30; CTD; 1 papers
- CCL5 (C-C motif chemokine ligand 5): score 0.30; CTD; 1 papers
- ABCG2 (ATP binding cassette subfamily G member 2 (JR blood group)): score 0.30; CTD; 1 papers
- NSA2 (NSA2 ribosome biogenesis factor): score 0.30; CTD; 1 papers
- UBD (ubiquitin like modifier D): score 0.30; CTD; 1 papers
- CYGB (cytoglobin): score 0.30; CTD; 1 papers
- SLC51B (SLC51 subunit beta): score 0.30; CTD; 1 papers
